Gene set: CBC2142 (ESCO1)
Species: Homo sapiens
Database: Harmonizome dataset NURSA Protein Complexes
Set type: protein complex
Association: protein-protein complex associations by identification of protein in complex recovered using IP-MS
Measurement: protein complex by immuno-precipitation followed by mass spectrometry

Genes (131):
CCT5, IPO7, CKAP5, TUBB4B, CCT3, HNRNPK, POLR1A, TRIM28, HSPA6, TUBB, C4B, ANXA2, FAAP100, ZNF662, RFC4, PCBP1, ZBTB2, TARS3, EIF2S1, ARHGEF7, IGFBP3, FANCF, FHL3, MACF1, TOP3A,
FANCG, TOP3B, EIF4A3, GTF2I, STK4, PCBP3, HSP90AA1, FANCA, WDFY4, EEF1A1, DCD, SAFB, FAAP20, AMBRA1, ZNF639, EEF1A2, FAM161A, SFPQ, CNOT1, LOC100131490, WASHC2A, HSPA8, TUBA3E, TUBB2A, NAT10,
HSPD1, ETNK2, HCFC1, TUBB7P, HDLBP, LMNA, PTBP1, FANCC, RIF1, GNE, RBMX, TOP2A, USP31, FANCM, NUMA1, GIT1, DDX17, FANCL, IQGAP1, POLR1G, MAP3K5, CSTA, TUBA1C, HSP90AB1, DDX3Y,
KIF11, EIF4A2, XPO1, LRRC10, SMARCE1, HNRNPU, GCN1, CCDC6, RBBP7, KIF23, BEND3, FASN, USP9X, HNRNPR, TOP1, JUP, USP9Y, HAS1, NUP153, PARP1, C4orf54, DSP, FANCE, CCT2, HSPA2,
CSTF1, NAGA, NOLC1, PRPH, DDB1, PCBP2, DDX21, DKC1, NOP56, HSPA1B, POLR1B, TUBB6, KIF2C, TARBP1, STAT5B, MATR3, MKI67, ERFE, RUVBL2, CASP3, SAFB2, TCOF1, COPZ1, MCM8, RSU1,
STARD9, FANCB, CCT4, HSPA5, TRIM21, HSPA1L
